Relations of Homo sapiens NRP1 in curated interaction databases, through Pathway Commons

NRP1 interacts with AAAS (BioGRID) [PMID 34709727]; ABLIM1 (BioGRID) [PMID 34709727]; ACBD3 (BioGRID) [PMID 34709727]; ACE2 (BioGRID) [PMID 37499664]; ACIN1 (BioGRID) [PMID 34709727]; ACSL4 (BioGRID) [PMID 34709727]; ACTBL2 (BioGRID) [PMID 34709727]; ACTN1 (BioGRID) [PMID 34709727]; ACTN4 (BioGRID) [PMID 34709727]; AGER (BioGRID) [PMID 26186194]; AGPS (BioGRID) [PMID 34709727]; AHNAK2 (BioGRID) [PMID 34709727]; AIF1L (BioGRID) [PMID 34709727]; AKAP5 (BioGRID) [PMID 34709727]; ALG1 (BioGRID) [PMID 34709727]; ALK (IntAct/BioGRID) [PMID 35384245]; ANKRD26 (BioGRID) [PMID 34709727]; AP2A1 (BioGRID) [PMID 34709727]; AP2M1 (BioGRID) [PMID 34709727]; APBB2 (BioGRID) [PMID 34709727]; APPL1 (BioGRID) [PMID 34709727]; ARK2N (BioGRID) [PMID 34709727]; ARPC3 (BioGRID) [PMID 34709727]; ATAD1 (BioGRID) [PMID 34709727]; ATP1B3 (BioGRID) [PMID 34709727].
NRP1 interacts with ATP5ME (BioGRID) [PMID 34709727]; BAG6 (BioGRID) [PMID 34709727]; BAIAP2 (BioGRID) [PMID 34709727]; BAIAP2L1 (BioGRID) [PMID 34709727]; BASP1 (BioGRID) [PMID 34709727]; BCS1L (IntAct/BioGRID) [PMID 28514442, 33961781, 34709727]; BRK1 (BioGRID) [PMID 34709727]; BSG (BioGRID) [PMID 34709727]; BYSL (BioGRID) [PMID 34709727]; C2CD2L (BioGRID) [PMID 34709727]; CA9 (BioGRID) [PMID 28692057]; CAMKV (IntAct/BioGRID) [PMID 32707033]; CBX5 (BioGRID) [PMID 34709727]; CCDC6 (BioGRID) [PMID 32062451]; CCDC8 (BioGRID) [PMID 24711643]; CD81 (IntAct) [PMID 32900848]; CDCA3 (BioGRID) [PMID 34709727]; CERS2 (BioGRID) [PMID 34709727]; CHAF1B (BioGRID) [PMID 34709727]; CMPK1 (BioGRID) [PMID 34709727]; CNBP (BioGRID) [PMID 34709727]; COX6A1 (BioGRID) [PMID 34709727]; COX7C (BioGRID) [PMID 34709727]; CPD (BioGRID) [PMID 34709727]; CPNE8 (BioGRID) [PMID 34709727].
NRP1 interacts with CPT2 (BioGRID) [PMID 34709727]; CSNK1A1 (BioGRID) [PMID 34709727]; CSNK2A1 (IntAct/BioGRID) [PMID 28514442, 33961781, 34709727]; CSNK2A2 (IntAct/BioGRID) [PMID 23455922, 28514442, 32707033, 33961781, 34709727]; CTLA4 (BioGRID) [PMID 33961781]; CTSB (BioGRID) [PMID 34709727]; CXCR4 (BioGRID) [PMID 33961781]; DDOST (BioGRID) [PMID 34709727]; DDX17 (BioGRID) [PMID 34709727]; DEK (BioGRID) [PMID 34709727]; DHRS7B (BioGRID) [PMID 34709727]; DIP2B (BioGRID) [PMID 34709727]; DLG5 (BioGRID) [PMID 34709727]; DNAJB11 (BioGRID) [PMID 34709727]; DOP1B (BioGRID) [PMID 34709727]; DSG2 (BioGRID) [PMID 34709727]; DYNC1LI2 (BioGRID) [PMID 34709727]; DYNLRB1 (BioGRID) [PMID 34709727]; ECPAS (BioGRID) [PMID 34709727]; EDNRB (IntAct/BioGRID) [PMID 28514442]; EFHD1 (BioGRID) [PMID 34709727]; EIF2S1 (BioGRID) [PMID 34709727]; EPS8 (BioGRID) [PMID 34709727]; ERLIN2 (BioGRID) [PMID 34709727]; ESR2 (BioGRID) [PMID 29509190].
NRP1 interacts with ETFA (BioGRID) [PMID 34709727]; EVA1B (BioGRID) [PMID 33961781]; EVA1C (IntAct/BioGRID) [PMID 26186194, 28514442, 33961781]; FAM162A (BioGRID) [PMID 34709727]; FAM241A (BioGRID) [PMID 33961781, 34709727]; FDFT1 (BioGRID) [PMID 34709727]; FGF1 (BIND/HPRD) [PMID 15695515]; FGF2 (BIND/BioGRID/HPRD) [PMID 15695515, 30236477]; FGF4 (BIND/HPRD) [PMID 15695515]; FGF7 (BIND/HPRD) [PMID 15695515]; FGFR1 (HPRD) [PMID 15695515]; FKBP8 (BioGRID) [PMID 34709727]; FLNA (IntAct) [PMID 24021649]; FLT1 (IntAct/HPRD) [PMID 10842181, 23452854]; FRS2 (BioGRID) [PMID 34709727]; FTSJ1 (BioGRID) [PMID 34709727]; FXR2 (BioGRID) [PMID 34709727]; FZD10 (IntAct/BioGRID) [PMID 28514442]; GCC2 (BioGRID) [PMID 34709727]; GEMIN2 (BioGRID) [PMID 34709727]; GET3 (BioGRID) [PMID 34709727]; GINM1 (IntAct/BioGRID) [PMID 26186194, 28514442]; GIPC1 (BioGRID/HPRD) [PMID 10414980, 27481513, 29755126]; GK (BioGRID) [PMID 34709727]; GLG1 (BioGRID) [PMID 34709727].
NRP1 interacts with GLO1 (BioGRID) [PMID 34709727]; GNA14 (BioGRID) [PMID 34709727]; GNAI1 (BioGRID) [PMID 34709727]; GNAI2 (BioGRID) [PMID 34709727]; GNAI3 (BioGRID) [PMID 34709727]; GNAQ (BioGRID) [PMID 34709727]; GNAS (BioGRID) [PMID 34709727]; GNB1 (BioGRID) [PMID 34709727]; GNPAT (BioGRID) [PMID 34709727]; GOLGA3 (BioGRID) [PMID 34709727]; GOLGB1 (BioGRID) [PMID 34709727]; GOPC (BioGRID) [PMID 34709727]; GORASP2 (BioGRID) [PMID 34709727]; GPD2 (BioGRID) [PMID 34709727]; GPR183 (IntAct/BioGRID) [PMID 26186194, 28514442, 33961781]; GPRIN3 (BioGRID) [PMID 34709727]; HADHA (BioGRID) [PMID 33961781]; HGF (BIND) [PMID 15695515]; HGS (BioGRID) [PMID 34709727]; HLA-A (BioGRID) [PMID 34709727]; HLA-C (BioGRID) [PMID 34709727]; HNRNPD (IntAct/BioGRID) [PMID 26496610]; HNRNPL (BioGRID) [PMID 28611215]; HOXA5 (BioGRID) [PMID 34709727]; HSD17B12 (BioGRID) [PMID 34709727].
NRP1 interacts with HYOU1 (BioGRID) [PMID 34709727]; ICAM2 (IntAct/BioGRID) [PMID 26186194, 28514442]; IL27RA (IntAct/BioGRID) [PMID 28514442]; ILVBL (BioGRID) [PMID 34709727]; INF2 (BioGRID) [PMID 34709727]; IPO5 (BioGRID) [PMID 34709727]; IPO7 (BioGRID) [PMID 34709727]; ITGA5 (IntAct/DIP) [PMID 19175293]; ITGA6 (BioGRID) [PMID 29755126]; KARS1 (BioGRID) [PMID 34709727]; KCTD10 (IntAct/BioGRID) [PMID 28514442, 33961781]; KCTD9 (IntAct/BioGRID) [PMID 28514442, 33961781]; KDR (IntAct/BioGRID/HPRD) [PMID 11333271, 11886873, 11948691, 16763549, 17222790, 19857463 and 1 more]; L1CAM (BioGRID) [PMID 16377081, 25315821]; LANCL1 (BioGRID) [PMID 34709727]; LIPG (IntAct/BioGRID) [PMID 28514442, 33961781]; LONP1 (BioGRID) [PMID 34709727]; LRRTM4 (BioGRID) [PMID 33961781]; LSG1 (BioGRID) [PMID 34709727]; MARCKSL1 (BioGRID) [PMID 34709727]; MB21D2 (BioGRID) [PMID 34709727]; MICOS13 (BioGRID) [PMID 34709727]; MMS19 (BioGRID) [PMID 34709727]; MPC2 (BioGRID) [PMID 34709727]; MPRIP (BioGRID) [PMID 34709727].
NRP1 interacts with MRPS11 (BioGRID) [PMID 34709727]; MRPS12 (BioGRID) [PMID 34709727]; MTHFD2 (BioGRID) [PMID 34709727]; NAA16 (BioGRID) [PMID 34709727]; NAPA (BioGRID) [PMID 34709727]; NCAPD2 (BioGRID) [PMID 34709727]; NCL (IntAct/BioGRID) [PMID 30021884]; NCLN (BioGRID) [PMID 34709727]; NDUFA10 (BioGRID) [PMID 34709727]; NDUFA12 (BioGRID) [PMID 34709727]; NDUFA4 (BioGRID) [PMID 34709727]; NDUFA6 (BioGRID) [PMID 34709727]; NDUFA7 (BioGRID) [PMID 34709727]; NDUFA9 (BioGRID) [PMID 34709727]; NDUFB4 (BioGRID) [PMID 34709727]; NDUFS7 (BioGRID) [PMID 34709727]; NF2 (BioGRID) [PMID 34709727]; NIPSNAP1 (BioGRID) [PMID 34709727]; NIPSNAP2 (BioGRID) [PMID 34709727]; NME3 (BioGRID) [PMID 34709727]; NNT (BioGRID) [PMID 34709727]; NR2F2 (BioGRID) [PMID 34709727]; NRP2 (BioGRID/HPRD) [PMID 9856463, 25315821]; NSUN2 (IntAct/BioGRID) [PMID 28514442, 33961781, 34709727]; NUP35 (BioGRID) [PMID 34709727].
NRP1 interacts with OCLN (BioGRID) [PMID 34709727]; ODF2 (IntAct/BioGRID) [PMID 28514442, 33961781]; OGDH (BioGRID) [PMID 34709727]; OR10H1 (BioGRID) [PMID 33961781]; OSBPL5 (BioGRID) [PMID 34709727]; OXA1L (BioGRID) [PMID 34709727]; PABPN1 (BioGRID) [PMID 34709727]; PARK7 (BioGRID) [PMID 34709727]; PCDH19 (BioGRID) [PMID 34709727]; PCM1 (BioGRID) [PMID 32062451]; PDCD6IP (BioGRID) [PMID 34709727]; PDGFB (BioGRID) [PMID 16847823, 20577048]; PDHA1 (BioGRID) [PMID 34709727]; PDIA4 (BioGRID) [PMID 34709727]; PDPK1 (IntAct/BioGRID) [PMID 32707033]; PDS5A (BioGRID) [PMID 33961781]; PEBP1 (BioGRID) [PMID 34709727]; PFKL (BioGRID) [PMID 34709727]; PFKP (BioGRID) [PMID 34709727]; PGF (BIND/BioGRID/HPRD) [PMID 11986311]; PGRMC1 (BioGRID) [PMID 34709727]; PIP5K1A (IntAct/BioGRID) [PMID 26186194, 28514442]; PIP5K1P1 (BioGRID) [PMID 33961781]; PLCB1 (BioGRID) [PMID 34709727]; PLVAP (BioGRID) [PMID 22627768].
NRP1 interacts with PLXNA1 (BioGRID/HPRD) [PMID 10520994, 11239433, 11886873, 25315821]; PLXNA2 (IntAct/DIP) [PMID 19243221]; PLXNB1 (BioGRID) [PMID 25315821]; PLXND1 (BioGRID) [PMID 26037503]; POLR1A (BioGRID) [PMID 34709727]; POLR1C (BioGRID) [PMID 34709727]; POR (BioGRID) [PMID 34709727]; PPA1 (BioGRID) [PMID 34709727]; PPP1R9B (BioGRID) [PMID 34709727]; PRRC1 (BioGRID) [PMID 34709727]; PSAP (BioGRID) [PMID 34709727]; PTGES2 (BioGRID) [PMID 34709727]; PTK7 (BioGRID) [PMID 34709727]; PUS1 (BioGRID) [PMID 34709727]; PYHIN1 (BioGRID) [PMID 28077445]; RAB10 (BioGRID) [PMID 34709727]; RAB11A (BioGRID) [PMID 34709727]; RAB14 (BioGRID) [PMID 34709727]; RAB18 (BioGRID) [PMID 34709727]; RAB2A (BioGRID) [PMID 34709727]; RAB35 (BioGRID) [PMID 34709727]; RAB3B (BioGRID) [PMID 34709727]; RAB4A (BioGRID) [PMID 34709727]; RAB5C (BioGRID) [PMID 34709727]; RAB6A (BioGRID) [PMID 34709727].
NRP1 interacts with RAB7A (BioGRID) [PMID 34709727]; RAB8A (BioGRID) [PMID 34709727]; RAF1 (BioGRID) [PMID 36244648]; RAI14 (BioGRID) [PMID 34709727]; RBM14 (BioGRID) [PMID 34709727]; RBM4 (BioGRID) [PMID 34709727]; RCN1 (BioGRID) [PMID 34709727]; RDH13 (BioGRID) [PMID 34709727]; RET (BioGRID) [PMID 32062451]; RFTN1 (BioGRID) [PMID 34709727]; RHOA (BioGRID) [PMID 34709727]; RHOT1 (BioGRID) [PMID 34709727]; RHOT2 (BioGRID) [PMID 34709727]; RMDN3 (BioGRID) [PMID 34709727]; RPL27 (IntAct/BioGRID) [PMID 21988832]; RYK (BioGRID) [PMID 33961781]; SAE1 (BioGRID) [PMID 34709727]; SAFB (BioGRID) [PMID 34709727]; SAFB2 (BioGRID) [PMID 34709727]; SARM1 (BioGRID) [PMID 34709727]; SCAMP2 (BioGRID) [PMID 34709727]; SCAMP3 (BioGRID) [PMID 34709727]; SCO1 (BioGRID) [PMID 34709727]; SEC61A1 (BioGRID) [PMID 34709727]; SEC61B (BioGRID) [PMID 34079125].
NRP1 interacts with SEMA3A (BIND/DIP/BioGRID/HPRD) [PMID 10498602, 10520994, 11886873, 15550623]; SEMA3B (HPRD) [PMID 10196546]; SEMA3C (HPRD) [PMID 9331348]; SEMA3F (HPRD) [PMID 9883722]; SGPL1 (BioGRID) [PMID 34709727]; SGTA (BioGRID) [PMID 34709727]; SLC25A10 (BioGRID) [PMID 34709727]; SLC25A13 (BioGRID) [PMID 34709727]; SLC25A4 (BioGRID) [PMID 34709727]; SLC27A2 (BioGRID) [PMID 34709727]; SNTB1 (BioGRID) [PMID 34709727]; SNX32 (BioGRID) [PMID 35696571]; SNX5 (BioGRID) [PMID 35696571]; SNX6 (BioGRID) [PMID 35696571]; SORD (BioGRID) [PMID 34709727]; SRP14 (BioGRID) [PMID 34709727]; SRRM1 (BioGRID) [PMID 16159877]; SRSF9 (BioGRID) [PMID 34709727]; SSRP1 (BioGRID) [PMID 34709727]; ST8SIA4 (IntAct/BioGRID) [PMID 28514442]; STAM2 (BioGRID) [PMID 34709727]; STOML2 (BioGRID) [PMID 34709727]; STX7 (BioGRID) [PMID 34709727]; SURF4 (BioGRID) [PMID 34709727]; TAFA4 (IntAct/BioGRID) [PMID 28514442, 33961781].
NRP1 interacts with TGFBR1 (BioGRID) [PMID 20675371, 21186301]; TGFBR2 (BioGRID) [PMID 20675371, 21186301]; TGFBR3 (BioGRID) [PMID 21186301]; TGOLN2 (BioGRID) [PMID 35696571]; TJAP1 (BioGRID) [PMID 34709727]; TM9SF3 (BioGRID) [PMID 34709727]; TMED7 (BioGRID) [PMID 34709727]; TMED9 (BioGRID) [PMID 34709727]; TMEM116 (BioGRID) [PMID 33961781]; TMEM30A (BioGRID) [PMID 26186194, 34709727]; TMPRSS11B (IntAct/BioGRID) [PMID 28514442, 33961781]; TMX1 (IntAct/BioGRID) [PMID 28514442, 33961781, 34709727]; TNF (IntAct/BioGRID) [PMID 26186194, 28514442]; TNFAIP1 (IntAct/BioGRID) [PMID 28514442, 33961781]; TNIP1 (BioGRID) [PMID 36898370]; TNPO2 (BioGRID) [PMID 34709727]; TOMM22 (BioGRID) [PMID 34709727]; TP53 (BioGRID) [PMID 34709727]; TRIM67 (BioGRID) [PMID 36215168]; TRIOBP (BioGRID) [PMID 34709727]; TRIP11 (BioGRID) [PMID 34709727]; UBR1 (IntAct/BioGRID) [PMID 28514442, 33961781]; UBR2 (IntAct/BioGRID) [PMID 28514442, 33961781, 34709727]; UBR4 (IntAct/BioGRID) [PMID 28514442, 33961781]; UQCR10 (BioGRID) [PMID 34709727].
NRP1 interacts with UQCRB (BioGRID) [PMID 34709727]; UQCRQ (BioGRID) [PMID 34709727]; USP9X (BioGRID) [PMID 36653359]; VDAC1 (BioGRID) [PMID 34709727]; VDAC2 (BioGRID) [PMID 34709727]; VDAC3 (BioGRID) [PMID 34709727]; VEGFA (BIND/IntAct/DIP/BioGRID/HPRD) [PMID 9529250, 9712843, 10498602, 11333271, 11886873, 11986311 and 11 more]; VEGFB (BioGRID/HPRD) [PMID 10409677]; VIRMA (BioGRID) [PMID 29507755]; XPOT (BioGRID) [PMID 34709727]; YARS1 (BioGRID) [PMID 34709727]; YES1 (BioGRID) [PMID 34709727]; YTHDF2 (BioGRID) [PMID 34709727]; YTHDF3 (BioGRID) [PMID 34709727].
NRP1 is in a complex with FARP2 (CORUM) [PMID 16286926]; ITGB1 (CORUM) [PMID 17726369]; PLXNA1 (CORUM) [PMID 10520994, 10520995, 14977921, 16286926]; PLXNA2 (CORUM) [PMID 16286926]; PLXNA3 (CORUM) [PMID 10520995, 16286926]; PLXNA4 (CORUM) [PMID 16286926]; PLXNB1 (CORUM) [PMID 10520995]; PLXND1 (CORUM) [PMID 15239958]; SEMA3A (CORUM) [PMID 10520994]; SEMA3C (CORUM) [PMID 15239958]; SEMA6D (CORUM) [PMID 14977921]; VEGFC (CORUM) [PMID 16816121]; VEGFD (CORUM) [PMID 16816121].